Organism: Homo sapiens
Source: Enrichr library Rare Diseases AutoRIF Gene Lists
Set type: genes associated with a disease
Resource: https://amp.pharm.mssm.edu/geneshot/

Genes (163):
ADORA1, SOX2, PTPRS, APC, CRX, POU4F2, STAR, CRP, CA2, CD34, TCF3, HPR, ATRX, IDH1, DICER1, SPDEF, DROSHA, MSC, TTR, POU5F1, MOS, CDKN2A, CADPS, RAF1, BCR,
POMC, CRB3, IDE, F10, SNCA, CGA, BRAF, ARID1A, CDKN2B, MAP2, MAK, ALPP, MAP2K1, SCT, TSC1, KY, EGFR, MYCN, SMARCB1, MOK, CYP3A4, BAX, PDE4DIP, KRT8, MST1,
CYP3A5, CD4, SYP, UNG, CD99, SST, NES, IGFBP3, REN, PAM, MTOR, PHOX2B, CPM, BCL2, NANOG, FLI1, NIBAN1, SRI, CD163, FASLG, FOXJ1, PGP, C5, CHM, MKI67,
GPC3, PTER, RB1, OAT, EFS, MDM2, ERG, HP, MAL, PKD2, PRL, PPID, ABO, OSCAR, OLIG2, PRKN, FH, PCDHGA3, HOXD13, CA1, MBP, ADRB2, AFP, ALK, ACE,
CDH1, SOX4, BCOR, HDC, FAS, AGA, GAN, NF1, ASXL1, GPI, LIAS, SALL4, POR, CD14, RFX3, PTEN, TP53, AIDA, TEP1, TFE3, RAN, TFAP2A, TAT, CTNNB1, CA4,
SOX10, CD68, MIP, OPN4, TUBB3, MGMT, KIT, EPCAM, PSD, OR4C12, KRT18, GFAP, CD24, TRH, CEACAM5, IKZF3, MLANA, FAP, SP1, MIB1, TERT, P2RY2, EGF, SP2, PCNA,
C6, RGS16, MYC, PRAME, COIL, TFAP2C, NSF, CSK, TTF1, TPR, KDM5C, AANAT, SCGN

Gene set: Pineoblastoma
